nhr-23 (Nuclear hormone receptor family member nhr-23) (part 1 of 2)
Caenorhabditis elegans, GTRD 18.06

Method: at least one ChIP-seq meta-cluster of the factor in the promoter, -1000 to +100 bp from the transcription start site

Bound genes (5346):
21ur-1003, 21ur-10044, 21ur-10079, 21ur-10101, 21ur-10208, 21ur-10250, 21ur-10291, 21ur-10301, 21ur-10386, 21ur-1041, 21ur-10433, 21ur-1048, 21ur-10547, 21ur-1055, 21ur-10581, 21ur-10699, 21ur-10734, 21ur-10803, 21ur-10806, 21ur-10890, 21ur-10927, 21ur-10944, 21ur-10994, 21ur-11069, 21ur-1113,
21ur-11261, 21ur-11344, 21ur-1139, 21ur-11391, 21ur-11430, 21ur-11466, 21ur-11529, 21ur-11593, 21ur-11604, 21ur-11631, 21ur-11680, 21ur-11769, 21ur-11773, 21ur-11799, 21ur-11836, 21ur-11937, 21ur-11955, 21ur-12013, 21ur-12032, 21ur-12086, 21ur-12103, 21ur-12119, 21ur-12120, 21ur-12141, 21ur-12279,
21ur-12373, 21ur-12378, 21ur-12380, 21ur-12467, 21ur-12468, 21ur-1247, 21ur-12496, 21ur-12499, 21ur-1258, 21ur-12581, 21ur-12597, 21ur-1261, 21ur-12659, 21ur-12719, 21ur-12729, 21ur-12748, 21ur-12756, 21ur-12798, 21ur-12802, 21ur-12807, 21ur-12945, 21ur-12960, 21ur-12977, 21ur-13, 21ur-13011,
21ur-13014, 21ur-13081, 21ur-13138, 21ur-13200, 21ur-13214, 21ur-13227, 21ur-13256, 21ur-13274, 21ur-1328, 21ur-13302, 21ur-13318, 21ur-13331, 21ur-13356, 21ur-13385, 21ur-13397, 21ur-13424, 21ur-13441, 21ur-13444, 21ur-13468, 21ur-13485, 21ur-13525, 21ur-13533, 21ur-13577, 21ur-1359, 21ur-13612,
21ur-13616, 21ur-1368, 21ur-13707, 21ur-13723, 21ur-13737, 21ur-13738, 21ur-13751, 21ur-13770, 21ur-138, 21ur-13808, 21ur-13958, 21ur-13979, 21ur-13981, 21ur-140, 21ur-14023, 21ur-14027, 21ur-14053, 21ur-14085, 21ur-14129, 21ur-14137, 21ur-14191, 21ur-14207, 21ur-14279, 21ur-14295, 21ur-14318,
21ur-14391, 21ur-14411, 21ur-14492, 21ur-14537, 21ur-14557, 21ur-14570, 21ur-14590, 21ur-14618, 21ur-14644, 21ur-14662, 21ur-14704, 21ur-14718, 21ur-14724, 21ur-14797, 21ur-14804, 21ur-14806, 21ur-14811, 21ur-14817, 21ur-14836, 21ur-14870, 21ur-14903, 21ur-14923, 21ur-14930, 21ur-14944, 21ur-15,
21ur-150, 21ur-15008, 21ur-15024, 21ur-15062, 21ur-15068, 21ur-15099, 21ur-15105, 21ur-15121, 21ur-15146, 21ur-1521, 21ur-15210, 21ur-15257, 21ur-15293, 21ur-15304, 21ur-15306, 21ur-15377, 21ur-15405, 21ur-15407, 21ur-15419, 21ur-15445, 21ur-15466, 21ur-15522, 21ur-15550, 21ur-15588, 21ur-15676,
21ur-1572, 21ur-1580, 21ur-1591, 21ur-1593, 21ur-1645, 21ur-1663, 21ur-168, 21ur-1694, 21ur-1722, 21ur-1815, 21ur-183, 21ur-1908, 21ur-192, 21ur-206, 21ur-2063, 21ur-2072, 21ur-2177, 21ur-2239, 21ur-2361, 21ur-2369, 21ur-2376, 21ur-2462, 21ur-2469, 21ur-2513, 21ur-2599,
21ur-2635, 21ur-2674, 21ur-2764, 21ur-2771, 21ur-2785, 21ur-2834, 21ur-2841, 21ur-286, 21ur-3040, 21ur-3044, 21ur-3147, 21ur-3150, 21ur-3255, 21ur-3280, 21ur-3285, 21ur-3341, 21ur-3418, 21ur-3470, 21ur-3480, 21ur-3542, 21ur-3625, 21ur-3758, 21ur-3824, 21ur-384, 21ur-3853,
21ur-3931, 21ur-3959, 21ur-3993, 21ur-3995, 21ur-4180, 21ur-4224, 21ur-4225, 21ur-434, 21ur-4371, 21ur-4400, 21ur-4409, 21ur-4612, 21ur-4820, 21ur-4846, 21ur-4887, 21ur-4914, 21ur-4977, 21ur-5, 21ur-5007, 21ur-5026, 21ur-5146, 21ur-5152, 21ur-5183, 21ur-5199, 21ur-5237,
21ur-5356, 21ur-5498, 21ur-5528, 21ur-5629, 21ur-5714, 21ur-5725, 21ur-573, 21ur-5825, 21ur-5858, 21ur-5956, 21ur-6072, 21ur-6106, 21ur-6138, 21ur-6144, 21ur-6245, 21ur-6356, 21ur-6390, 21ur-6404, 21ur-6459, 21ur-6496, 21ur-6522, 21ur-6581, 21ur-6588, 21ur-6651, 21ur-6659,
21ur-6681, 21ur-6715, 21ur-6736, 21ur-6793, 21ur-6928, 21ur-6973, 21ur-7044, 21ur-7143, 21ur-7159, 21ur-7162, 21ur-7261, 21ur-7304, 21ur-7318, 21ur-7402, 21ur-7428, 21ur-7430, 21ur-7586, 21ur-7590, 21ur-7600, 21ur-7669, 21ur-7749, 21ur-7809, 21ur-7810, 21ur-7825, 21ur-7860,
21ur-7869, 21ur-7892, 21ur-7907, 21ur-7967, 21ur-7985, 21ur-7991, 21ur-8003, 21ur-8058, 21ur-8090, 21ur-8108, 21ur-8200, 21ur-8209, 21ur-8258, 21ur-8297, 21ur-8464, 21ur-8481, 21ur-8573, 21ur-8587, 21ur-8595, 21ur-865, 21ur-8660, 21ur-8766, 21ur-8792, 21ur-8796, 21ur-8844,
21ur-8851, 21ur-8889, 21ur-8907, 21ur-8914, 21ur-8976, 21ur-9004, 21ur-9015, 21ur-9021, 21ur-9034, 21ur-9094, 21ur-926, 21ur-9313, 21ur-9365, 21ur-941, 21ur-944, 21ur-9472, 21ur-9475, 21ur-9498, 21ur-9533, 21ur-9614, 21ur-9650, 21ur-9730, 21ur-9766, 21ur-9785, 21ur-982,
21ur-9930, 21ur-9975, 21ur-9986, 21ur-9987, 2L52.1, 2L52.2, aagr-3, aagr-4, aakb-2, aakg-5, aars-1, aars-2, aat-3, abce-1, abcf-1, abcf-2, abcf-3, abf-6, abhd-11.2, abhd-12, abl-1, abtm-1, abu-13, acbp-3, acbp-8,
acdh-13, acdh-7, acdh-9, acer-1, acin-1, acl-1, acl-2, acl-6, acly-2, aco-1, aco-2, acp-6, acs-1, acs-12, acs-13, acs-17, acs-19, acs-2, act-1, act-2, act-4, acy-1, acy-3, adh-1, adm-2,
adm-4, adr-1, adss-1, adt-2, affl-2, agef-1, agl-1, ags-3, agt-2, AH9.7, aha-1, ahcy-1, ahsa-1, ain-1, aip-1, aipl-1, air-1, air-2, aka-1, akap-1, akap-17A, akir-1, akt-2, alfa-1, alg-1,
alg-2, alg-5, algn-13, algn-14, algn-5, algn-6, alh-1, alh-10, alh-3, alh-4, alh-9, allo-1, aly-2, aly-3, ama-1, aman-2, amph-1, amx-3, ani-1, anr-36, anr-43, anr-58, ant-1.1, ant-1.2, apa-2,
apb-1, ape-1, apg-1, apl-1, apm-1, apm-3, app-1, aps-1, aps-2, aps-3, apy-1, aqp-10, aqp-9, arf-1, arf-5, arf-6, argn-1, ari-1.1, ari-1.4, arid-1, arl-13, arp-1, arp-11, arrd-14, arrd-18,
arrd-19, arrd-20, arrd-21, arrd-22, arv-1, arx-2, arx-3, arx-6, arx-7, asb-2, asg-2, ash-2, asna-2, aspm-1, atad-3, atat-2, atf-2, atf-4, atf-6, atf-7, atf-8, atfs-1, atg-16.1, atg-16.2, atg-18,
atg-2, atg-3, atg-9, atgp-1, athp-1, atm-1, atp-1, atp-2, atp-3, atp-5, atrn-1, attf-2, attf-3, attf-5, atx-2, atx-3, ave-1, B0024.11, B0035.3, B0041.8, B0041.9, B0205.13, B0205.4, B0205.9, B0207.6,
B0212.t1, B0228.t1, B0240.6, B0244.t1, B0244.t3, B0250.15, B0250.19, B0250.5, B0272.3, B0280.22, B0280.9, B0285.3, B0303.4, B0303.7, B0310.12, B0310.9, B0334.17, B0336.12, B0348.10, B0361.11, B0361.13, B0361.9, B0365.9, B0379.10, B0379.11,
B0379.13, B0393.10, B0393.12, B0393.13, B0395.3, B0403.9, B0410.3, B0412.6, B0412.7, B0432.10, B0457.2, B0464.6, B0464.9, B0491.6, B0495.5, B0495.9, B0511.12, B0511.17, B0523.6, B0524.6, B0546.4, baf-1, bag-1, bath-36, bath-38,
bath-40, bath-41, bath-42, bbs-9, bcc-1, bcl-7, BE0003N10.5, bed-1, best-1, best-14, best-17, bet-2, bgal-1, bgnt-1.3, bir-1, bir-2, bli-6, bmy-1, bop-1, bra-2, brc-1, bre-4, bre-5, btbd-10, btf-1,
bub-1, bus-18, C01A2.2, C01A2.4, C01B10.3, C01B10.48, C01B10.9, C01G10.10, C01G10.7, C01G10.9, C01G12.12, C01G12.14, C01G8.10, C01H6.8, C02B10.4, C02B4.3, C02B4.6, C02B4.8, C02B4.9, C02B4.t1, C02B4.t2, C02B8.6, C02D4.15, C02D4.16, C02D4.5,
C02D4.7, C02E7.6, C02E7.7, C02F4.4, C02F5.10, C02F5.15, C03A3.2, C03A3.7, C03B1.16, C03E10.8, C03H5.3, C03H5.5, C04A11.5, C04A11.8, C04A11.t1, C04A2.11, C04A2.14, C04A2.16, C04A2.9, C04A2.t1, C04C11.8, C04E12.6, C04E7.t1, C04G6.12, C04G6.2,
C05B10.18, C05C10.3, C05C8.7, C05C9.10, C05D11.13, C05D2.13, C05D2.16, C05D2.17, C05E4.16, C05G5.7, C05H8.3, C06A1.4, C06A1.9, C06A5.3, C06A6.2, C06B3.6, C06B3.7, C06B8.13, C06B8.14, C06B8.15, C06B8.t3, C06C3.14, C06E1.13, C06E2.5, C06E7.93,
C06G1.11, C06G1.13, C06G1.15, C06G1.9, C06G1.t1, C06G1.t2, C06G1.t4, C07A12.19, C07A12.9, C07A9.14, C07A9.9, C07B5.8, C07E3.15, C07E3.9, C07H6.17, C07H6.2, C07H6.9, C08B11.13, C08B6.8, C08C3.10, C08D8.3, C08D8.6, C08E8.12, C08F8.13, C08F8.9,
C08H9.15, C08H9.16, C09B7.2, C09E7.7, C09F5.1, C09G1.2, C09G9.1, C09H10.11, C09H10.13, C09H10.5, C10C6.8, C10F3.15, C10G11.13, C10G8.9, C11D2.4, C11G10.1, C11G10.11, C11H1.11, C11H1.9, C12C8.5, C12C8.8, C12C8.t1, C12C8.t3, C12C8.t5, C12C8.t6,
C13C4.12, C13G3.6, C13G3.8, C14A11.9, C14A4.9, C14B1.3, C14B9.10, C14B9.15, C14B9.t2, C14C10.8, C14C6.3, C14C6.7, C14F11.11, C14F11.14, C14F11.15, C14F11.30, C14F5.10, C14F5.11, C14H10.2, C14H10.3, C14H10.6, C15A11.7, C15C6.1, C15C6.3, C15C6.5,
C15C6.t1, C15C7.10, C15C7.12, C15C8.11, C15C8.4, C15C8.5, C15F1.14, C15F1.2, C15H11.11, C15H7.10, C15H7.7, C15H7.9, C15H9.13, C15H9.5, C16A11.2, C16A3.11, C16A3.6, C16B8.3, C16B8.t1, C16B8.t2, C16B8.t3, C16C10.4, C16C2.10, C16C2.7, C16C2.9,
C16C8.t1, C16C8.t2, C16D9.10, C16D9.11, C16D9.12, C16D9.13, C16D9.t2, C16E9.23, C16H3.3, C16H3.6, C16H3.t1, C17B7.5, C17C3.1, C17C3.21, C17C3.22, C17C3.23, C17F4.12, C17G1.11, C17G1.12, C17G1.14, C17G1.5, C17G10.11, C17G10.14, C17G10.7, C17H11.2,
C17H11.7, C17H12.2, C17H12.32, C17H12.35, C18A11.13, C18A11.4, C18A3.12, C18A3.14, C18B12.4, C18B12.9, C18B2.4, C18D1.20, C18D11.3, C18E9.5, C18F3.11, C23F12.6, C23G10.11, C23G10.7, C24D10.4, C24D10.47, C24D10.6, C24F3.2, C24F3.7, C24G6.10, C24G6.11,
C24G6.12, C24H10.3, C24H12.4, C25A1.1, C25A1.15, C25A1.16, C25A11.2, C25D7.18, C25E10.12, C25F6.1, C25F6.11, C25F6.12, C25F6.15, C25F6.26, C25F6.9, C26B2.12, C26B2.14, C26B2.7, C26B9.1, C26B9.2, C26B9.3, C26B9.9, C26C6.12, C26C6.14, C26D10.3,
C26D10.4, C26D10.8, C26E6.13, C26E6.14, C26F1.13, C26F1.14, C26F1.3, C27A2.10, C27A2.t1, C27C12.1, C27C12.4, C27C7.12, C27D6.14, C27D8.3, C27F2.10, C27F2.9, C27H5.9, C27H6.5, C28A5.7, C28G1.10, C28G1.2, C28G1.9, C28G1.t1, C28G1.t2, C28G1.t3,
C28H8.2, C29E4.11, C29E4.12, C29E4.15, C29E6.10, C29E6.12, C29E6.14, C29E6.17, C29E6.9, C29F7.2, C29F7.t2, C29F7.t3, C30B5.2, C30C11.14, C30E1.9, C30E1.t1, C30F12.2, C30F12.5, C30H6.5, C31H2.13, C31H2.14, C31H2.6, C32A9.4, C32D5.11, C32D5.8,
C33A11.2, C33A11.5, C33A12.19, C33A12.3, C33A12.4, C33B4.4, C33D9.3, C33E10.9, C33G3.12, C33G3.t2, C34B4.2, C34B7.1, C34C12.2, C34C12.7, C34C12.8, C34D1.14, C34D1.4, C34D1.7, C34D10.1, C34E10.10, C34E7.5, C34E7.6, C34F11.8, C34F6.18, C34F6.7,
C34G6.10, C34G6.11, C34G6.13, C35A11.2, C35A11.7, C35A5.11, C35B1.2, C35B1.5, C35B8.3, C35C5.8, C35D10.18, C35E7.4, C35E7.t1, C36A4.12, C36B1.16, C36B7.6, C36E6.2, C36E8.11, C37A2.8, C37A2.t1, C37C3.16, C37C3.2, C37C3.9, C37E2.2, C37H5.13,
C37H5.15, C37H5.16, C37H5.5, C38H2.3, C39E9.12, C39E9.17, C39E9.8, C39F7.5, C39F7.7, C40H1.11, C40H5.13, C40H5.t1, C41C4.11, C41C4.9, C41D11.3, C42D4.13, C42D4.17, C42D8.14, C42D8.19, C42D8.t1, C43F9.18, C43G2.25, C43G2.30, C43G2.t1, C44B7.16,
C44C1.1, C44C10.11, C44C10.7, C44E12.1, C44H4.11, C44H4.12, C45B11.8, C45B11.9, C45B2.13, C45B2.16, C45B2.3, C45B2.9, C45G9.11, C45G9.12, C45G9.2, C46C11.5, C46C2.12, C46C2.8, C46F11.8, C47C12.8, C47D12.2, C47D12.9, C47D2.4, C47E12.2, C47E8.4,
C47G2.3, C47G2.4, C47G2.6, C48B6.10, C48C5.6, C48C5.t1, C48C5.t3, C48E7.1, C48G7.4, C49A9.10, C49D10.7, C49F5.11, C49F8.10, C49G9.2, C49H3.14, C49H3.15, C49H3.3, C50B6.3, C50E3.13, C50E3.5, C50F4.8, C50H2.16, C51F7.3, C51F7.4, C52B11.6,
C52B11.7, C52B9.16, C52E2.2, C52E4.14, C52E4.7, C52E4.8, C53A5.18, C53B4.3, C53B7.8, C53C7.t1, C53C7.t2, C53H9.2, C53H9.3, C54C6.9, C54C8.4, C54D2.14, C54E4.10, C54E4.5, C54G7.11, C54H2.10, C55A6.1, C55A6.10, C55C3.72, C56A3.4, C56A3.5,
C56C10.15, cacn-1, cal-5, calf-1, calu-1, calu-2, cap-1, cap-2, capg-1, cars-1, cars-2, cas-1, cash-1, catp-1, catp-6, cav-2, cbl-1, cblc-1, cbp-1, CC8.2, ccar-1, ccch-1, ccch-3, ccdc-12, ccdc-47,
ccf-1, cchl-1, ccnk-1, cct-1, cct-2, cct-4, cct-6, cct-7, cct-8, ccz-1, CD4.14, CD4.17, CD4.18, CD4.19, cdap-2, cdc-14, cdc-48.1, cdc-6, cdc-73, cdf-1, cdgs-1, cdh-10, cdh-7, cdk-1, cdk-11.1,
cdk-11.2, cdk-12, cdk-2, cdk-5, cdk-7, cdk-9, cdkr-3, cdl-1, cdo-1, cdt-1, cdt-2, cebp-1, cebp-2, cec-3, cec-5, ced-5, cee-1, ceh-100, ceh-20, ceh-38, cel-1, cept-2, cert-1, cest-24, cest-33,
cest-5.1, cey-4, cfim-1, cfim-2, cgh-1, cgp-1, chaf-2, chat-1, chc-1, chch-3, chd-1, chd-3, chd-7, che-10, che-13, che-14, chil-24, chin-1, chk-1, chmp-7, chst-1, chtb-3, chup-1, ciao-1, ciao-2B,
cic-1, cids-2, cima-1, citk-1, citk-2, ckb-4, cku-80, clc-2, clec-104, clec-180, clec-57, clec-87, clh-5, clic-1, clip-1, clp-10, clp-2, clp-4, clp-7, clp-9, clpp-1, cls-2, cls-3, clsp-1, clu-1,
cmt-1, cmtr-1, cmtr-2, cnb-1, cnc-2, cnc-3, cnc-8, cnk-1, cnnm-2, cnp-3, cnt-1, cnx-1, coa-3, coel-1, cogc-2, cogc-4, cogc-6, coh-1, col-101, col-103, col-117, col-123, col-128, col-142, col-147,
col-149, col-160, col-166, col-167, col-172, col-176, col-185, col-2, col-3, col-36, col-38, col-41, col-42, col-46, col-47, col-62, col-63, col-71, col-72, col-8, col-88, col-93, col-94, col-98, com-1,
copa-1, copb-2, copd-1, copg-1, copz-1, coq-1, coq-3, cox-10, cox-14, cox-4, cox-5A, cox-5B, cox-6A, cox-6B, cox-6C, cpf-1, cpf-2, cpi-2, cpn-3, cpr-9, cpsf-1, cpt-2, cpz-1, cpz-2, cra-1,
crh-1, crh-2, cri-2, cri-3, crn-7, crt-1, csb-1, csc-1, csn-1, ctf-4, ctg-1, ctnb-1, cts-1, cul-1, cul-3, cul-4, cup-14, cup-15, cup-2, cut-6, cuti-1, cutl-1, cwf-19L1, cwf-19L2, cyb-1,
cyb-3, cyc-1, cyc-2.1, cye-1, cyk-3, cyk-4, cyl-1, cyld-1, cyn-1, cyn-10, cyn-12, cyn-15, cyn-3, cyn-4, cyn-5, cyn-6, cyn-7, cyp-13A10, cyp-13A2, cyp-13A5, cyp-14A1, cyp-25A4, cyp-29A4, cyp-33A1, cyp-33C5,
cyp-33C7, cytb-5.1, czw-1, D1005.10, D1005.2, D1005.4, D1007.20, D1007.22, D1009.7, D1009.t1, D1022.4, D1046.10, D1046.11, D1046.16, D1046.2, D1046.6, D1046.t1, D1053.2, D1073.2, D1073.3, D1086.3, D1086.8, D2005.4, D2021.5, D2021.6,
D2023.1, D2023.12, D2023.16, D2024.14, D2024.15, D2024.17, D2024.4, D2030.2, D2085.7, D2096.14, dad-1, daf-10, daf-14, daf-15, daf-18, daf-19, daf-2, daf-31, daf-6, daf-9, dagl-2, dao-4, dao-5, dap-1, dbd-16,
dbd-2, dbt-1, dcaf-1, dcaf-13, dcn-1, dcp-66, ddb-1, ddo-2, ddp-1, ddx-15, ddx-17, ddx-19, ddx-23, ddx-46, dep-1, dgk-2, dhhc-1, dhhc-10, dhhc-14, dhhc-4, dhhc-7, dhhc-9, dhod-1, dhs-1, dhs-11,
dhs-13, dhs-16, dhs-2, dhs-25, dhs-27, dhs-29, dhs-6, dhs-8, dib-1, dif-1, din-1, disl-2, dkc-1, DL2.2, dlc-1, dld-1, dlg-1, dli-1, dlk-1, dlst-1, dna-2, dnbp-1, dnc-1, dnc-2, dnc-3,
dnc-4, dnj-10, dnj-11, dnj-12, dnj-13, dnj-14, dnj-19, dnj-20, dnj-22, dnj-25, dnj-28, dnj-29, dnj-9, dnsn-1, dog-1, dohh-1, dot-1.1, dpf-3, dph-3, dpm-3, dpr-1, dpsm-1, dpy-10, dpy-11, dpy-2,
dpy-20, dpy-22, dpy-23, dpy-26, dpy-27, dpy-3, dpy-30, dpy-31, dpy-4, dpy-5, dpy-6, dpy-7, dpy-8, dpy-9, dpyd-1, drag-1, drap-1, drr-2, dscc-1, dsh-2, dtmk-1, dus-2, duxl-1, dvc-1, dxbp-1,
DY3.11, DY3.12, DY3.8, DY3.9, dyf-4, dyn-1, E01A2.9, E01B7.2, E01G4.3, E01G4.7, E01H11.t1, E02D9.1, E02H1.1, E03E2.t1, E03H4.11, E03H4.8, E03H4.9, E04F6.6, eaf-1, ears-1, ears-2, eas-1, eat-16, ebp-2, ech-5,
eco-1, ecps-1, ect-2, edc-4, eea-1, eef-1A.1, eef-1A.2, eef-1B.1, eef-1B.2, eef-1G, eef-2, eel-1, eelo-1, eelo-2, eff-1, efl-1, efn-2, efr-3, EGAP1.1, egas-1, egg-5, egl-27, egl-30, egl-4, egl-44,
ego-2, ehs-1, eif-1.A, eif-2A, eif-2Balpha, eif-2Bbeta, eif-2Bdelta, eif-2beta, eif-2Bgamma, eif-2gamma, eif-3.B, eif-3.C, eif-3.D, eif-3.E, eif-3.G, eif-3.H, eif-3.I, eif-3.J, eif-6, ekl-1, ekl-4, ekl-5, ekl-6, elb-1, elmd-1,
elo-1, elof-1, elpc-2, elt-1, elt-3, emb-1, emb-27, emb-4, emb-5, emc-6, emr-1, emre-1, enee-1, enpl-1, ent-6, enu-3.1, eor-1, eor-2, epc-1, epg-5, epg-6, epg-7, epg-8, epic-1, epn-1,
ept-1, erfa-1, erfa-3, ergi-3, erh-1, eri-5, erm-1, ess-2, etfb-1, etr-1, ets-6, evl-14, evl-18, exc-15, exo-1, exoc-7, exoc-8, exos-2, exos-4.1, exos-7, exos-8, exos-9, F01D4.5, F01D5.12, F01D5.14,
F01D5.5, F01G4.4, F01G4.6, F02C12.3, F02D10.11, F02D10.12, F02D10.14, F02D10.t2, F02E8.11, F02E8.12, F02E9.1, F02E9.3, F02E9.5, F07A11.10, F07A11.15, F07E5.5, F07F6.8, F07H5.13, F07H5.5, F08B12.6, F08B6.1, F08B6.6, F08F1.15, F08F1.19, F08F1.t2,
F08F3.12, F08F3.4, F08F3.8, F08G12.3, F08G2.10, F08G2.13, F08G2.4, F08G2.5, F08G5.18, F08G5.3, F08G5.t1, F08G5.t2, F08G5.t3, F08H9.11, F09A5.11, F09A5.3, F09B12.8, F09B9.7, F09B9.t1, F09C8.2, F09E10.10, F09E10.14, F09E5.11, F09E5.18, F09E5.22,
F09E5.3, F09E5.9, F09F7.5, F09F7.6, F09G2.14, F09G2.2, F09G8.7, F10C1.17, F10C1.18, F10C1.19, F10C1.t2, F10D7.5, F10E9.11, F10E9.3, F10E9.4, F10E9.5, F10E9.7, F10G7.5, F10G7.9, F11A1.t2, F11A10.9, F11C1.11, F11C1.12, F11C1.13, F11C1.16,
F11D5.1, F11D5.14, F11D5.16, F11E6.21, F11E6.9, F11G11.13, F11G11.5, F11H8.6, F12A10.1, F12D9.18, F12D9.t1, F12D9.t2, F12D9.t6, F12F6.11, F12F6.13, F12F6.14, F12F6.17, F13A7.11, F13A7.14, F13B12.1, F13B9.2, F13C5.2, F13D11.10, F13D11.11, F13D11.13,
F13D11.14, F13D11.15, F13D11.16, F13D11.4, F13D11.7, F13D11.9, F13E6.1, F13G11.145, F13G3.10, F13G3.6, F13G3.7, F13H10.6, F13H6.20, F13H6.22, F13H6.23, F13H6.25, F13H6.26, F13H6.27, F13H6.6, F13H6.8, F13H8.2, F14B4.t1, F14B8.t1, F14D12.10, F14D12.11,
F14E5.2, F14F7.6, F14F7.t1, F15B9.14, F15B9.t1, F15E6.3, F16A11.13, F16A11.7, F16B12.6, F16B4.4, F16F9.11, F16F9.4, F16F9.6, F16F9.8, F16G10.14, F17C11.12, F17C11.15, F17C11.21, F17C11.24, F17C11.4, F17C8.10, F17C8.12, F17C8.8, F17E5.2, F17H10.1,
F17H10.8, F17H10.t1, F18A1.11, F18C5.10, F18C5.13, F18C5.14, F18C5.t1, F18E3.11, F18E3.13, F18H3.4, F18H3.7, F19B10.1, F19C6.11, F19F10.11, F19H8.6, F19H8.t1, F20D1.3, F20D12.10, F20D12.12, F20G2.3, F20H11.4, F21C10.10, F21C10.4, F21D5.4, F21D5.7,
F21F3.6, F21F3.7, F22A3.10, F22A3.14, F22A3.15, F22A3.16, F22B3.16, F22B3.19, F22B8.7, F22D3.4, F22D3.7, F22D6.14, F22E12.10, F22E12.9, F22E5.13, F22E5.6, F22F1.t2, F22F1.t3, F22F1.t8, F22G12.t1, F23B12.7, F23D12.t1, F23D12.t2, F23H11.4, F23H11.5,
F25B4.3, F25B4.4, F25B4.7, F25B5.3, F25D1.11, F25D1.3, F25D7.11, F25D7.6, F25D7.8, F25D7.9, F25E5.1, F25E5.8, F25G6.9, F25H2.15, F25H2.4, F25H8.10, F25H8.11, F25H8.19, F25H8.2, F25H8.21, F25H8.22, F25H8.25, F25H9.7, F26A3.4, F26D11.16,
F26E4.14, F26E4.16, F26F12.10, F26F12.15, F26F12.3, F26F2.7, F26F4.14, F26F4.9, F26G1.1, F26G1.14, F26G1.2, F27C1.16, F27C1.17, F27C1.2, F27D4.4, F27D4.7, F27D9.10, F27D9.13, F28A12.5, F28A12.7, F28A12.9, F28C10.3, F28C6.11, F28D1.13, F28E10.1,
F28F8.11, F28F8.9, F28F8.t4, F28H6.7, F28H6.9, F28H6.t1, F28H6.t5, F28H6.t6, F29A7.3, F29A7.6, F29B9.11, F29C4.12, F29C4.9, F29C4.t1, F29D10.6, F29D10.7, F29D11.3, F29F11.13, F29F11.14, F29F11.15, F29F11.21, F29F11.7, F29G9.10, F30A10.9, F30F8.1,
F30H5.4, F31C3.6, F31D4.2, F31E3.10, F31E8.10, F31E8.12, F31E8.13, F31E8.14, F31E8.15, F31E8.16, F31E8.20, F31E8.21, F31E8.8, F31F6.11, F31F7.1, F31F7.5, F31F7.6, F32A11.1, F32A5.4, F32A5.8, F32B5.6, F32B5.9, F32D1.3, F32D8.12, F32D8.13,
F32D8.14, F32D8.3, F32D8.5, F32E10.10, F32H2.12, F32H2.13, F32H5.1, F32H5.3, F33A8.11, F33C8.6, F33C8.7, F33C8.9, F33G12.6, F33G12.t1, F33H2.2, F33H2.3, F34H10.6, F34H10.7, F34H10.8, F34H10.t1, F35A5.8, F35C11.6, F35D11.4, F35F10.1, F35F11.4,
F35G12.7, F35G2.12, F35G2.3, F35G2.5, F35H10.10, F35H8.10, F35H8.2, F35H8.t1, F36A2.3, F36A2.7, F36A2.9, F36D3.1, F36H1.13, F36H12.14, F36H12.65, F36H12.66, F37A4.1, F37A4.2, F37A8.7, F37B12.5, F37B12.9, F37C4.4, F37C4.5, F37H8.8, F38A1.8,
F38A5.2, F38B7.15, F38B7.16, F38B7.2, F38B7.3, F38E1.6, F38E11.10, F38E11.14, F38E11.21, F38E11.25, F38E11.9, F38E9.8, F38G1.t2, F38H4.16, F39B2.14, F39B2.3, F39G3.3, F39H11.1, F40A3.2, F40B5.2, F40F11.3, F40F11.5, F40F4.7, F40F8.1, F40F8.11,
F40F9.14, F40F9.15, F41A4.3, F41B4.3, F41C3.11, F41C3.7, F41D9.2, F41D9.t3, F41E6.12, F41E7.19, F41H10.3, F41H10.4, F42A10.11, F42A10.12, F42A10.5, F42A10.t1, F42A10.t2, F42A6.6, F42C5.13, F42C5.14, F42C5.16, F42D1.11, F42D1.5, F42D1.7, F42D1.8,
F42G2.10, F42G2.9, F42G2.t1, F42G8.16, F42H10.15, F42H10.2, F43A11.8, F43C11.14, F43C11.6, F43C9.5, F43C9.t1, F43E2.1, F43H9.4, F44A6.5, F44A6.7, F44A6.8, F44B9.11, F44B9.8, F44D12.17, F44D12.18, F44E2.7, F44E2.8, F44E2.9, F44E5.14, F44E5.4,
F44E5.5, F44E7.13, F44E7.17, F44E7.4, F44E7.5, F44E7.9, F44E8.43, F44E8.44, F44F4.3, F45D3.1, F45D3.15, F45D3.16, F45D3.4, F45D3.8, F45E4.6, F45H7.12, F45H7.15, F45H7.t1, F46B6.15, F46C5.10, F46E10.13, F46E10.14, F46E10.15, F46F2.12, F46F3.10,
F46F3.16, F46F3.20, F46F3.21, F46F3.3, F46F3.6, F46G11.11, F46G11.14, F46G11.19, F46G11.2, F46G11.20, F46G11.6, F46G11.t1, F46G11.t2, F46H5.2, F46H5.4, F46H6.8, F47B10.12, F47B7.11, F47B7.12, F47B7.16, F47B8.8, F47C8.2, F47C8.8, F47D12.9, F47E1.15,
F47E1.9, F47F6.13, F47F6.15, F47G3.1, F47G4.12, F47G4.13, F47G4.9, F47G6.t1, F48A11.4, F48A9.4, F48A9.6, F48C1.11, F48C1.12, F48C1.3, F48C11.5, F48C11.6, F48C5.4, F48E3.11, F48F7.5, F48F7.6, F48G7.10, F48G7.4, F49B2.8, F49C12.9, F49C5.15,
F49C5.t2, F49C5.t4, F49D11.t1, F49D11.t2, F52B10.19, F52B10.3, F52C12.2, F52C9.10, F52C9.t1, F52D10.12, F52D10.7, F52D2.7, F52E1.2, F52E10.8, F52E4.12, F52H2.10, F52H2.14, F52H2.5, F52H2.t1, F52H2.t2, F53A2.9, F53B2.5, F53B3.5, F53B3.8, F53C11.4,
F53C11.5, F53E10.1, F53E10.6, F53F1.2, F53F4.24, F53F8.10, F53F8.5, F53F8.t1, F53G12.12, F53G12.16, F53H1.3, F53H1.4, F53H2.3, F53H4.4, F54A5.4, F54B11.5, F54C4.4, F54C8.7, F54C9.12, F54C9.14, F54C9.16, F54C9.17, F54C9.9, F54D10.5, F54D11.4,
F54D5.18, F54D5.22, F54D5.7, F54D5.9, F54D8.6, F54D8.7, F54E4.14, F54E4.17, F54E7.10, F54E7.11, F54E7.6, F54H12.9, F55A11.1, F55A11.10, F55A11.11, F55A11.13, F55A12.16, F55A12.5, F55A3.7, F55C10.8, F55C12.10, F55C12.13, F55C5.13, F55D12.1, F55D12.2,
F55F10.1, F55F3.8, F55F3.9, F55F3.t1, F55F3.t2, F55F8.3, F55F8.7, F55G1.7, F55G7.1, F55G7.6, F55G7.t2, F55H12.7, F56A12.8, F56A8.3, F56B3.11, F56B3.2, F56B3.3, F56C11.3, F56C11.5, F56C3.t1, F56C9.10, F56D2.2, F56D2.9, F56F10.10, F56F3.10,
F56F3.11, F56G4.6, F56H11.11, F56H9.2, F57A10.2, F57A8.1, F57A8.9, F57B10.17, F57B10.18, F57C2.5, F57C7.12, F57C7.14, F57C7.8, F57F5.7, F57F5.t1, F57G12.1, F57G12.10, F57G12.15, F57G12.2, F57G12.4, F57G12.5, F57G12.6, F57G12.8, F57H12.10, F58A3.6,
F58A4.6, F58B3.6, F58D5.5, F58D5.t1, F58E6.11, F58E6.15, F58E6.17, F58F12.1, F58F12.5, F58F6.9, F58G1.11, F58G1.12, F58H1.3, F59A2.5, F59A3.14, F59A3.7, F59A6.11, F59A7.8, F59B1.8, F59B10.4, F59B10.5, F59B10.7, F59C12.10, F59C12.11, F59C12.7,
F59C12.9, F59C12.t2, F59C12.t3, F59C6.15, F59C6.16, F59C6.18, F59C6.19, F59E11.5, F59E11.7, F59E12.14, F59F3.10, F59F5.9, F59G1.11, F59G1.13, F59G1.4, fah-1, fahd-1, famh-136, fan-1, far-5, farl-11, fars-1, fars-3, fasn-1, fat-3,
fat-4, fat-6, fau-1, fbxa-3, fbxa-49, fbxa-50, fbxa-61, fbxa-72, fbxa-90, fbxb-58, fbxb-72, fbxb-85, fbxb-88, fbxc-19, fbxc-23, fbxc-44, fbxl-2, fbxo-11.2, fcd-2, fce-2, fcp-1, fdx-2, fem-2, fib-1, fig-1,
figl-1, fip-5, fipp-1, fipr-17, fipr-21, fis-2, fkb-1, fkb-2, fkb-3, fkb-5, fkb-6, fkb-7, fkh-7, flap-1, fld-1, fln-2, fmo-4, fmo-5, fncm-1, frg-1, frpr-14, ftt-2, fubl-2, fubl-3, fum-1,
fust-1, gad-1, garr-1, gas-1, gbas-1, gbf-1, gbh-2, gcc-1, gclm-1, gcn-1, gcn-2, gcy-31, gcy-33, gdh-1, gei-1, gei-6, gex-3, gex-4, gfi-3, gfl-1, gfm-1, ggtb-1, gid-1, git-1, glam-1,
glb-1, glct-5, gld-2, gldi-2, gldi-4, gldi-7, gldi-8, gldr-2, glel-1, glf-1, glit-1, gln-3, glo-4, glr-6, glrx-10, gly-11, gly-12, gly-13, gly-20, gly-5, gly-6, gly-8, gly-9, gmap-1, gmeb-1,
gmpr-1, gmps-1, gna-1, gob-1, golg-4, got-2.2, gpa-12, gpa-9, gpap-1, gpd-2, gpdh-1, gphr-1, gpr-2, gpx-5, gras-1, grd-10, grd-13, grd-3, grk-1, grl-10, grld-1, grp-1, grsp-1, grsp-2, grsp-3,
grsp-4, gsa-1, gsox-1, gsp-2, gsr-1, gss-1, gst-12, gst-20, gst-27, gst-33, gst-42, gst-43, gst-5, gst-7, gst-9, gstk-1, gtbp-1, gtnt-2, gtnt-34, gtnt-56, gtsf-1, gut-2, H01A20.2, H01A20.4, H01A20.5,
H03A11.8, H03E18.1, H03E18.3, H05C05.1, H06A10.3, H06A10.t1, H06I04.11, H06I04.12, H06I04.13, H06I04.8, H06I04.9, H09I01.2, H10E21.1, H14A12.3, H14A12.8, H14E04.2, H18N23.2, H20J04.6, H21P03.6, H21P03.8, H21P03.9, H23N18.5, H27A22.1, H27M09.5, H27M09.7,
H35B03.2, H35N09.2, H35N09.3, H35N09.t1, H35N09.t2, H36N01.5, H37A05.6, H38K22.8, H40L08.2, H40L08.4, H40L08.6, H41C03.3, H42K12.3, haao-1, hach-1, hacl-1, hadb-1, haf-2, haf-3, haf-6, haf-7, har-1, hars-1, hat-1, hcf-1,
hcp-1, hcp-3, hcp-6, hda-1, hda-11, hda-6, hecd-1, hel-1, hex-3, hgap-1, hgo-1, hhat-1, hid-1, hif-1, hil-7, him-10, him-17, hinf-1, hint-3, hir-1, hira-1, his-24, his-3, his-31, his-32,
his-37, his-4, his-42, his-5, his-59, his-6, his-60, his-61, his-62, his-63, his-64, his-67, his-68, his-72, hlh-11, hlh-30, hmbx-1, hmg-1.1, hmg-1.2, hmg-11, hmg-20, hmg-4, hmg-6, hmgr-1, hmgs-1,
hog-1, hphd-1, hpk-1, hpo-18, hpo-2, hpo-8, hpo-9, hpr-17, hpr-9, hrde-4, hrg-1, hrpa-1, hrpf-1, hrpf-2, hrpk-1, hrpr-1, hrpu-1, hrpu-2, hsb-1, hsd-3, hsp-1, hsp-110, hsp-3, hsp-4, hsp-43,
hsp-6, hsp-60, hsp-90, hsr-9, hst-1, hst-2, hst-6, htz-1, hum-5, hut-1, hxk-2, hxk-3, hyl-2, hyls-1, icd-1, icd-2, icl-1, icp-1, idh-1, idh-2, idha-1, idhb-1, idhg-1, ifbp-1, ife-2,
ife-3, ifet-1, iff-1, iff-2, ifg-1, ift-43, ift-81, ify-1, igdb-2, ikke-1, ile-1, ile-2, ilkp-1, ilys-3, ima-1, ima-2, ima-3, imb-1, imb-3, immp-1, immt-1, imp-2, impt-1, ina-1, inf-1,
ins-39, intk-1, ints-1, ints-11, ints-2, ints-4, ints-5, ints-6, ints-8, ints-9, inx-12, inx-13, inx-20, inx-5, ipla-6, ippk-1, ire-1, irld-6, iscu-1, islo-1, isp-1, isw-1, isy-1, itsn-1, ivns-1,
jhdm-1, jmjc-1, jmjd-1.2, jmjd-4, jtr-1, jun-1, K01A12.9, K01A12.t2, K01A12.t4, K01A12.t5, K01D12.18, K01G5.10, K01G5.11, K02A11.11, K02A11.12, K02A4.13, K02A4.15, K02A4.4, K02A4.8, K02A4.9, K02A4.t1, K02A4.t2, K02A6.3, K02B9.7, K02C4.10
